Organism: Canis lupus familiaris
Source: Gene Ontology annotations
Aspect: biological process
Evidence codes: IEA electronic annotation; ISS sequence or structural similarity

Genes annotated directly (2):
- NOTCH1 (notch receptor 1): involved in, IEA
- TFAP2B (transcription factor AP-2 beta): involved in, IEA; ISS

Further genes annotated to more specific terms (4):
PAX8, CALB1, DACT2, AQP2

GO term: collecting duct development
The process whose specific outcome is the progression of a collecting duct over time, from its formation to the mature structure. The collecting duct responds to vasopressin and aldosterone to regulate water, electrolyte and acid-base balance. It is the final common path through which urine flows before entering the ureter and then emptying into the bladder.
Identifier: GO:0072044
Parent terms: is a tube development; is a animal gross anatomical part developmental process; part of kidney development
Child terms with annotated genes: inner medullary collecting duct development (1); metanephric collecting duct development (3)
